Decanoic acid
Homo sapiens, DSigDB

Evidence: text mining of abstracts

Genes named with it (2):
- C12orf57 (chromosome 12 open reading frame 57): PMID 23343631, 20206613, 24383952, 24237673, 20093146, 20971206
- PHETA1 (PH domain containing endocytic trafficking adaptor 1): PMID 21821960, 21276966, 24741165, 21862958, 21114817, 20931089
